Organism: Xenopus laevis
Source: Alliance of Genome Resources disease annotations
Evidence codes: IEA electronic annotation

Associated genes (2):
- pi4kb.L (phosphatidylinositol 4-kinase, catalytic, beta L homeolog): implicated via orthology, IEA based on PI4KB (Hsa)
- pi4kb.S (phosphatidylinositol 4-kinase, catalytic, beta S homeolog): implicated via orthology, IEA based on PI4KB (Hsa)

Disease: autosomal dominant nonsyndromic deafness 87
An autosomal dominant nonsyndromic deafness characterized by prelingual profound sensorineural hearing loss with inner ear anomalies, including cochlear maldevelopment, absence of the osseous spiral lamina, and/or an enlarged vestibular aqueduct that has material basis in heterozygous mutation in the PI4KB gene on chromosome 1q21.
Identifier: DOID:0070606
Synonyms: Deafness, autosomal dominant 87; DFNA87; PI4KB-RELATED CONDITION
Parent terms: is a autosomal dominant nonsyndromic deafness
